Organism: Homo sapiens
Source: Gene Ontology annotations
Aspect: cellular component
Evidence codes: IDA direct assay

Genes annotated directly (3):
- TCF7L2 (transcription factor 7 like 2): part of, IDA PMID:9065401; IDA PMID:9065402
- CTNNB1 (catenin beta 1): part of, IDA PMID:12651860; IDA PMID:9065401; IDA PMID:9065402
- TCF4 (transcription factor 4): part of, IDA PMID:12651860

GO term: beta-catenin-TCF7L2 complex
A protein complex that contains beta-catenin and TCF7L2 (TCF4), binds to the TCF DNA motif within a promoter element, and is involved in the regulation of WNT target gene transcription.
Identifier: GO:0070369
Synonyms: beta-catenin-TCF4 complex
Parent terms: is a catenin-TCF7L2 complex; is a beta-catenin-TCF complex
